retromer, tubulation complex
Sus scrofa, Gene Ontology annotations

The dimeric subcomplex of the retromer, believed to be peripherally associated with the membrane. This dimeric complex is responsible for remodeling endosomal membranes to form a tube-structure to which cargo molecules are selected for recycling. The budding yeast complex comprises Vps5p and Vps17p, and may contain multiple copies of a Vps5p/Vps17p dimer. The mammalian complex contains SNX1 or SNX2 dimerized with SNX5 or SNX6.

Identifier: GO:0030905
Synonyms: heterodimeric membrane-deforming retromer subcomplex; retromer complex, outer shell; SNX-BAR dimer
Parent terms: is a membrane protein complex; part of retromer complex
Aspect: cellular component
Evidence codes: IBA biological aspect of ancestor; IEA electronic annotation

Genes annotated directly (3):
- SNX1 (sorting nexin 1): part of, IBA; IEA
- SNX2 (sorting nexin 2): part of, IBA
- SNX6 (sorting nexin 6): part of, IEA
